# GOBP_PROTEIN_POLYMERIZATION

Organism: Homo sapiens
Source: MSigDB 2026.2.Hs, GO biological process

protein polymerization

Members (260):
ABITRAM, ABL1, ACTB, ADD1, ADD2, ADD3, AIF1, AKAP9, ALOX15, AMBRA1, ANG, ANKRD53, ARF6, ARFGEF1, ARHGAP18, ARHGAP28, ARHGAP40, ARHGAP6, ARHGEF7, ARL2, ARL6, ARPC2, ARPC4, ARPC5, ARPC5L,
ASB2, AVIL, BAG4, BAIAP2, BAIAP2L1, BAIAP2L2, BIN1, BLOC1S2, C15orf62, CAMSAP1, CAMSAP2, CAMSAP3, CAPG, CAPZA1, CAPZA2, CAPZA3, CAPZB, CARMIL1, CARMIL2, CASQ1, CASQ2, CATIP, CAV3, CCDC57, CCDC66,
CCL11, CCL21, CCL24, CCL26, CCR7, CDC42EP1, CDC42EP2, CDC42EP3, CDC42EP4, CDC42EP5, CDH5, CDK5R1, CDK5RAP2, CEP192, CFAP100, CFL1, CHMP2A, CHMP3, CHMP4A, CHMP4B, CKAP5, CLASP1, CLASP2, CLIP1, CLIP3,
CNP, COBL, CORO7, COTL1, CPAP, CRACD, CSF3, CSNK1D, CTTN, CYFIP1, CYFIP2, CYRIA, CYRIB, DAAM2, DCTN1, DIAPH1, DIAPH2, DIAPH3, DNM2, DRG1, DYRK1A, EML2, EPS8, ESAM, EVL,
FAM107A, FCHSD1, FCHSD2, FER, FES, FGA, FGB, FGF13, FGG, FHDC1, FLII, GBA2, GIT1, GOLGA2, GPX4, GSN, HAUS1, HAUS2, HAUS3, HAUS4, HAUS5, HAUS6, HAUS7, HAUS8, HAX1,
HCK, HCLS1, HDGFL3, HIP1R, HSP90AA1, HSPA1A, HSPA1B, INF2, INPP5J, JAK2, KANK1, KANK2, KANK3, KANK4, KIF21A, KRT5, LATS1, LMOD1, LMOD2, LMOD3, MAP1B, MAP2, MAP4, MAP7D3, MAPRE1,
MAPRE3, MAPT, MECP2, MICALL2, MID1IP1, MIR214, MSRB1, MSRB2, MTPN, MYADM, MZT1, MZT2A, MZT2B, NAV3, NCK1, NCK2, NCKAP1, NCKAP1L, NDE1, NDEL1, NEDD1, NEFL, NIN, NME7, NUMA1,
OCLN, ORC4, PAK1, PAK3, PCNT, PDE4DIP, PFN1, PFN2, PFN3, PINK1, PLEKHG2, PPP2CA, PPP2CB, PREX1, PRKCD, PRKCE, PRKN, PRUNE1, PSRC1, PTK2B, PYCARD, RAC1, RANBP9, RASA1, RDX,
RNF135, RPS3, SCIN, SKA1, SLAIN1, SLAIN2, SLIT2, SNCA, SNX9, SSH1, SSH2, SSH3, SSNA1, STMN2, SVIL, TBCD, TENM1, TMOD1, TMOD2, TMOD3, TMOD4, TMSB4X, TOGARAM1, TPPP, TPPP2,
TPPP3, TPX2, TRIM32, TRIM6, TRIOBP, TRPV4, TTBK1, TTC17, TUBA1A, TUBB1, TUBB4A, TUBG1, TUBG2, TUBGCP2, TUBGCP3, TUBGCP4, TUBGCP5, TUBGCP6, TWF1, TWF2, UBE2C, UBE2K, UBE2S, VASP, VIL1,
VILL, VTN, WAS, WASF1, WASF3, WASHC2C, WASHC3, WASHC5, WASL, ZNF207

Exact source: GO:0051258
